microRNA: gga-miR-6580-3p
Species: Gallus gallus
Database: miRDB v6.0
Method: targets predicted by MirTarget, scored from 50 to 100; a score above 80 is most likely real

Predicted targets, score 80 to 90 (111):
- ACTA2 (actin, alpha 2, smooth muscle, aorta)
- ACVR2A (activin A receptor type 2A)
- ADD1 (adducin 1)
- AGMO (alkylglycerol monooxygenase)
- AMPD3 (adenosine monophosphate deaminase 3)
- ANK3 (ankyrin 3)
- ARMC8 (armadillo repeat containing 8)
- AZIN1 (antizyme inhibitor 1)
- BCL11A (BCL11 transcription factor A)
- BCL2 (BCL2 apoptosis regulator)
- BICD1 (BICD cargo adaptor 1)
- BRWD3 (bromodomain and WD repeat domain containing 3)
- C6orf89 (C6orf89 homolog)
- CDC50A (cell division cycle 50 P4-ATPase accessory subunit A)
- CEP85L (centrosomal protein 85 like)
- CLDN20 (claudin 20)
- CNKSR3 (CNKSR family member 3)
- CNTN5 (contactin 5)
- CRTC1 (CREB regulated transcription coactivator 1)
- DENND4A (DENN domain containing 4A)
- DIPK1C (divergent protein kinase domain 1C)
- DMGDH (dimethylglycine dehydrogenase)
- DMRT2 (doublesex and mab-3 related transcription factor 2)
- DPP6 (dipeptidyl peptidase like 6)
- ELL2 (elongation factor for RNA polymerase II 2)
- ERO1B (endoplasmic reticulum oxidoreductase 1 beta)
- EYA4 (EYA transcriptional coactivator and phosphatase 4)
- FAM162B (family with sequence similarity 162 member B)
- FBXL21 (F-box and leucine rich repeat protein 21)
- FERMT2 (fermitin family member 2)
- FEZF2 (FEZ family zinc finger 2)
- FXR1 (FMR1 autosomal homolog 1)
- FYCO1 (FYVE and coiled-coil domain autophagy adaptor 1)
- GDF10 (growth differentiation factor 10)
- GLCE (glucuronic acid epimerase)
- GLIS3 (GLIS family zinc finger 3)
- GPR85 (G protein-coupled receptor 85)
- HACD1 (3-hydroxyacyl-CoA dehydratase 1)
- HAPLN1 (hyaluronan and proteoglycan link protein 1)
- HGF (hepatocyte growth factor)
- IGF1R (insulin like growth factor 1 receptor)
- INO80D (INO80 complex subunit D)
- ITPR1 (inositol 1,4,5-trisphosphate receptor type 1)
- ITSN2 (intersectin 2)
- KCNMB2 (potassium calcium-activated channel subfamily M regulatory beta subunit 2)
- KIF13B (kinesin family member 13B)
- KLF7 (Kruppel like factor 7)
- KPNA5 (karyopherin subunit alpha 5)
- LCMT1 (leucine carboxyl methyltransferase 1)
- LDHA (lactate dehydrogenase A)
- LOC100857197 (uncharacterized LOC100857197)
- LOC423499 (cell division cycle associated 4-like)
- LRATD1 (LRAT domain containing 1)
- MARF1 (meiosis regulator and mRNA stability factor 1)
- MED13L (mediator complex subunit 13L)
- MFSD1 (major facilitator superfamily domain containing 1)
- MON2 (MON2 homolog, regulator of endosome-to-Golgi trafficking)
- MYRIP (myosin VIIA and Rab interacting protein)
- NAV2 (neuron navigator 2)
- NCOA2 (nuclear receptor coactivator 2)
- NDST4 (N-deacetylase and N-sulfotransferase 4)
- NEDD4 (NEDD4 E3 ubiquitin protein ligase)
- NF1 (neurofibromin 1)
- NMD3 (NMD3 ribosome export adaptor)
- NOD1 (nucleotide binding oligomerization domain containing 1)
- NREP (neuronal regeneration related protein)
- NUP58 (nucleoporin 58)
- NXNL2 (nucleoredoxin-like 2)
- NXPH2 (neurexophilin 2)
- PAICS (phosphoribosylaminoimidazole carboxylase and phosphoribosylaminoimidazolesuccinocarboxamide synthase)
- PELI3 (pellino E3 ubiquitin protein ligase family member 3)
- PFN2 (profilin 2)
- PIK3R1 (phosphoinositide-3-kinase regulatory subunit 1)
- PLPPR4 (phospholipid phosphatase related 4)
- PLRG1 (pleiotropic regulator 1)
- PRKAR2B (protein kinase cAMP-dependent type II regulatory subunit beta)
- PRKCZ (protein kinase C zeta)
- PRKX (protein kinase cAMP-dependent catalytic subunit PRKX)
- PRMT1 (protein arginine methyltransferase 1)
- PROX1 (prospero homeobox 1)
- PTF1A (pancreas specific transcription factor, 1a)
- RAB7A (RAB7A, member RAS oncogene family)
- RABGAP1 (RAB GTPase activating protein 1)
- SAR1B (secretion associated Ras related GTPase 1B)
- SATB1 (SATB homeobox 1)
- SGIP1 (SH3 domain GRB2 like endophilin interacting protein 1)
- SHC1 (SHC adaptor protein 1)
- SLC20A2 (solute carrier family 20 member 2)
- SMC5 (structural maintenance of chromosomes 5)
- SMURF1 (SMAD specific E3 ubiquitin protein ligase 1)
- SNAP29 (synaptosome associated protein 29)
- SPOPL (speckle type BTB/POZ protein like)
- SRD5A3 (steroid 5 alpha-reductase 3)
- STEAP2 (STEAP2 metalloreductase)
- SULT4A1 (sulfotransferase family 4A member 1)
- SYP (synaptophysin)
- TAGLN3 (transgelin 3)
- TAOK1 (TAO kinase 1)
- TBR1 (T-box, brain, 1)
- TMEM150C (transmembrane protein 150C)
- TMPRSS6 (transmembrane serine protease 6)
- TMSB4X (thymosin beta 4X)
- TSPAN17 (tetraspanin 17)
- TSPAN8 (tetraspanin 8)
- USP6NL (USP6 N-terminal like)
- VPS13C (vacuolar protein sorting 13 homolog C)
- VSTM2A (V-set and transmembrane domain containing 2A)
- ZBTB38 (zinc finger and BTB domain containing 38)
- ZBTB44 (zinc finger and BTB domain containing 44)
- ZC3H12A (zinc finger CCCH-type containing 12A)
- ZFYVE28A (zinc finger FYVE-type containing 28A)

Predicted targets, score 90 to 100 (69):
CGN, FAM168B, CREB5, MAFF, RAB12, MAMLD1, CADM2, KCNA4, ESR2, KLF5, SCN5A, SH3KBP1, PHF3, PCDH9, SLC44A1, RAB11FIP2, TMEM55A, MAFB, PDE8B, RICTOR, MAST4, TRAF3, LRRC2, MRPS27, TBC1D15,
HS3ST5, RNF43, NBEA, KCTD9, SBNO2, ADCY1, CBFB, AUTS2, GRIN2A, IRS4, CHRAC1, SS18, CAP1, DESI2, PDE4D, PDE7A, FLI1, SPRY2, VASH2, SAMD9L, HTRA1, KIT, ZBTB46, CPEB2, AGTR1,
IPO7, VEZF1, ADAM23, WWP1, NRG3, TESK2, PGP, TBC1D19, ATOSA, LYRM9, RCOR1, CALCA, TLCD4, BICD2, PTPRE, ZNF521, SORL1, ARNTL, SYNM

Transcript models since retired from RefSeq, score 80 or more (156):
XM_015284583 XM_015284016 XM_015279485 XM_015284033 XM_015291659 XM_015288391 XM_425704 XM_015281004 XM_015284041 XM_015291103 XM_015289044 XM_015295642 XM_015289041 XM_015289726 XM_015280558 XM_015290855 XM_015285483 XM_015282976 XM_015280560 XM_015286333 XM_015284851 XM_015300112 XM_015284849 XM_015284028 XM_015286340
XM_414155 XM_015282790 XM_015285552 XM_015295647 XM_015296685 XM_015288813 XM_015284848 XM_015286331 XM_015284853 XM_015299507 XM_015284023 XM_015284688 XM_015280450 XM_422416 XM_015286330 XM_015277666 XM_015289489 XM_015284043 XM_015291899 XM_015291110 XM_015284034 XM_004936566 XM_015290856 XM_015280559 XM_015277523
XM_015290861 XM_015277592 XM_015276975 XM_015302626 XM_015294526 XM_015291902 XM_015288066 XM_015279386 XM_015294527 XM_015291102 XM_015284025 XM_015292210 XM_015287818 XM_015284038 XM_015292214 XM_015284690 XM_015291623 XM_004940455 XM_015281666 XM_015275227 XM_015296610 XM_015285255 XM_015302624 XM_015275115 XM_004935734
XM_015291104 XM_015286513 XM_015284027 XM_015291900 XM_015294530 XM_015292212 XM_004937253 XM_015290629 XM_015291111 XM_015279387 XM_015295646 XM_015284030 XM_015302540 XM_015291901 XM_015291898 XM_015288734 XM_004938613 XM_015284022 XM_015281968 XM_015284037 XM_004939804 XM_015286335 XM_015296612 XM_015280562 XM_015284039
XM_015280597 XM_015289042 XM_015284031 XM_015297961 XM_015284024 XM_015296683 XM_015284029 XM_015295645 XM_422601 XM_015284040 XM_015277530 XM_003641125 XM_004935737 XM_015285768 XM_015291105 XM_015284850 XM_015295641 XM_015289832 XM_015292209 XM_419735 XM_015284687 XM_015278533 XM_015291327 XM_015284251 XM_015288730
XM_015290860 XM_015283621 XM_015285766 XM_015285818 XM_004942813 XM_015288072 XM_015294376 XM_015286339 XM_004935738 XM_015291112 XM_015284042 XM_015295640 XM_015292248 XM_015284847 XM_015295643 XM_015285771 XM_015296684 XM_015280140 XM_015291107 XM_004943933 XM_015284032 XM_015290857 XM_015296702 XM_015287823 XM_015296607
XM_015284035 XM_015276973 XM_004949410 XM_015280557 XM_015284689 XM_015288724
